GO term: antiporter activity
Species: Nakaseomyces glabratus CBS 138
Database: Gene Ontology annotations
Description: Enables the active transport of a solute across a membrane by a mechanism whereby two or more species are transported in opposite directions in a tightly coupled process not directly linked to a form of energy other than chemiosmotic energy. The reaction is: solute A(out) + solute B(in) = solute A(in) + solute B(out).
Identifier: GO:0015297
Synonyms: countertransporter activity; exchange transporter activity; solute:solute antiporter activity
Parent terms: is a secondary active transmembrane transporter activity
Child terms with annotated genes: solute:inorganic anion antiporter activity (1); ATP:ADP antiporter activity (1); metal cation:monoatomic cation antiporter activity (2)
Aspect: molecular function
Evidence codes: IEA electronic annotation

Genes annotated directly: enables, IEA (4):
- CAGL0J00495g
- CAGL0G07337g
- CAGL0L03498g
- CAGL0M01078g

Further genes annotated to more specific terms (3):
CAGL0J04114g, CAGL0J08294g, CNH1
